Organism: Homo sapiens
Source: Enrichr library DepMap CRISPR GeneDependency CellLines 2023
Set type: genes whose CRISPR knockout reduces the fitness of a cancer cell line
Resource: https://depmap.org/

Genes (231):
SAP130, SCARF1, TSC2, C6orf89, TRPV2, FERMT1, RPL41, CNIH4, ARHGAP9, PTDSS1, EFCC1, RANBP3, AKIRIN1, USP18, C9orf78, RABL2A, KIF18B, UBE2Z, BBLN, ITGA3, SSBP3, BIRC6, ZC3H13, EDF1, CEP55,
SMIM3, TAF5L, KRAS, FRG2C, PTTG1, GET1, ILK, LUC7L2, MED19, FUBP1, RAB6A, AGAP2, NUP35, DRAP1, PIK3CA, DIDO1, CSDE1, KLF7, AGAP9, IL9R, ELMO3, KRTCAP2, TFAP4, MAEA, STX4,
OR4D9, PCSK9, EFR3A, MARCHF5, KLF5, PAXIP1, ZC3H3, DPY30, ODF1, SAMD4B, CRYGD, TPRKB, CKS2, C18ORF21, SUPT20H, LENG1, OR4D1, GOLGA6D, SRD5A3, ZNF469, VMA21, EIF4ENIF1, SLX9, RCOR2, INHBE,
MBTPS2, CEP85, ERBB2, TACC3, TM2D3, CSH2, NACA2, H2AC7, CDK6, UBE2H, HEXIM1, SP1, TEKT2, STT3B, SETD1B, CORO6, IRS2, SLIRP, PARL, MYBL2, LSM12, PXN, PRDM10, LAGE3, NFRKB,
VPS16, HECTD1, PCNX3, C8orf33, PHF12, RSAD1, CITED4, OST4, SINHCAF, LLPH, KCNC4, DNAJC13, RAF1, VPS52, CASC3, KRABD5, CA5A, EPOP, TLN1, VPS8, CLCC1, TBC1D10C, CPNE7, CNOT2, CTBP2,
TDP2, MIB1, ATXN7L3, MARCHF9, KAT7, CD276, RAPGEFL1, DDA1, DERL2, DEFB129, STAG2, DNAH2, GPATCH1, SIRT5, GET4, PIAS4, SGCA, NPB, RASGRP2, GOLGA8R, MAPK3, LENG8, ARF1, CCDC137, PTBP1,
CBX1, RAB7A, LCN15, TNPO1, DOLK, CPAMD8, IGLON5, NRBF2, TP63, SNAI2, LRRC37A2, RSRC2, ZNF217, EHMT1, MAP3K2, NFE2L3, RANBP1, SLC44A3, IRF2, TIMM8A, ZFP36L1, H2BC3, JMJD6, GGN, GSDMA,
WDR26, CXXC1, UBE2V1, CAPRIN1, FBLIM1, AQP7, DICER1, TM2D2, PHC1, EFR3B, RAB18, EIF5B, SGCE, MKRN1, TUBB2B, CTAGE9, RHBDF1, COG2, P3H1, TADA2B, KRTAP4-3, ASB6, NCKAP1, MRPL50, MIIP,
DNAJA1, CLDN19, DENND2D, MYOM3, CNOT9, MUC20, TSPYL5, PLEKHM1, LST1, UBA6, MYO1H, KCTD10, PRRC2A, NEU2, TSC1, PDCD6IP, ESRRA, AIFM1, PDK2, TUBB4B, TOX4, CEP43, DCTN1, KRTAP17-1, RAB5C,
GFOD2, KIF2C, AK1, RFC1, CTDNEP1, TIPARP

Gene list: HKA-1
